# chemical compound accumulation: abnormal (iron atom)

Organism: Saccharomyces cerevisiae S288C
Source: Saccharomyces Genome Database phenotype annotations

Genes whose perturbation gives this phenotype (10):
- BOL2 (Bol2p): null, classical genetics, intracellular iron distribution was abnormal, with proportionately decreased mitochondrial accumulat PMID:15489514
- BUD25 (Bud25p): null, classical genetics, intracellular iron distribution was abnormal, with proportionately decreased mitochondrial accumulat PMID:15489514
- FMC1 (Fmc1p): null, classical genetics, intracellular iron distribution was abnormal, with proportionately decreased mitochondrial accumulat PMID:15489514
- FRA1 (aminopeptidase P): null, classical genetics, intracellular iron distribution was abnormal, with proportionately decreased mitochondrial accumulat PMID:15489514
- GGA2 (phosphatidylinositol 4-phosphate-binding protein): null, classical genetics, intracellular iron distribution was abnormal, with proportionately decreased mitochondrial accumulat PMID:15489514
- ICS3 (Ics3p): null, classical genetics, mutant accumulates altered levels of iron at pH 4 or 6 after treatment for 20 hr with copper sulfate PMID:26127016
- IMG2 (mitochondrial 54S ribosomal protein mL49 IMG2): null, classical genetics, intracellular iron distribution was abnormal, with proportionately decreased mitochondrial accumulat PMID:15489514
- POR1 (porin POR1): null, classical genetics, intracellular iron distribution was abnormal, with proportionately decreased mitochondrial accumulat PMID:15489514
- TOM5 (Tom5p): null, classical genetics, intracellular iron distribution was abnormal, with proportionately decreased mitochondrial accumulat PMID:15489514
- VMA10 (H(+)-transporting V1 sector ATPase subunit G): null, classical genetics, intracellular iron distribution was abnormal, with proportionately decreased mitochondrial accumulat PMID:15489514

Parent terms: is a chemical compound accumulation: abnormal
